# Lambert-Eaton Myasthenic Syndrome

Organism: Homo sapiens
Source: DisGeNET, all sources
Class: Disease or Syndrome

Score 0.3 or more (2):
PLEC, PREPL

Score 0.1 to 0.3 (1):
CACNA1A

Score below 0.1, mostly text-mined (34):
DAP ACHE CHAT COL13A1 SCLC1 GMPPB DOK7 CEACAM4 CHRND DPAGT1 HLA-DRB1 HSPA5 ICAM1 IL1B IL2RA CXCL8 IL10 ISG20 CEACAM6 PTEN RELA SLC18A3 SOX1 SOX2 SYT1
TNF CD2AP EIF3K CD274 F11R GORASP1 WNK1 SYT2 RBM45

UMLS: C0022972
